GO term: negative regulation of cytosolic calcium ion concentration
Species: Bos taurus
Database: Gene Ontology annotations
Description: Any process that decreases the concentration of calcium ions in the cytosol.
Identifier: GO:0051481
Synonyms: cytosolic calcium ion concentration reduction; reduction of calcium ion concentration in cytosol; reduction of cytosolic calcium ion concentration
Parent terms: is a regulation of biological quality
Child terms with annotated genes: negative regulation of calcium ion transport into cytosol (1)
Aspect: biological process
Evidence codes: IEA electronic annotation; ISS sequence or structural similarity

Genes annotated directly (2):
- OPRM1 (opioid receptor mu 1): involved in, ISS
- SMAD3 (SMAD family member 3): involved in, IEA

Further genes annotated to more specific terms (1):
EPO
